# acetyl-CoA synthetase activity

Organism: Gallus gallus
Source: Gene Ontology annotations
Aspect: molecular function
Evidence codes: IBA biological aspect of ancestor; IEA electronic annotation

Catalysis of the reaction: acetate + ATP + CoA = acetyl-CoA + AMP + diphosphate.

Genes annotated directly (4):
- ACSS1A (acyl-CoA synthetase short chain family member 1A): enables, IEA; IBA
- ACSS1B (acyl-CoA synthetase short chain family member 1B): enables, IEA; IBA
- ACSS2 (acyl-CoA synthetase short chain family member 2): enables, IEA; IBA
- ACSS3 (acyl-CoA synthetase short chain family member 3): enables, IEA

Identifier: GO:0003987
Synonyms: acetate-CoA ligase activity; acetyl-coenzyme A synthetase activity
Parent terms: is a CoA-ligase activity
